Organism: Homo sapiens
Source: Rat Genome Database Pathway Ontology annotations
Evidence codes: TAS traceable author statement

Genes annotated directly (14):
- NUP107 (nucleoporin 107): TAS PMID:25184662
- NUP133 (nucleoporin 133): TAS PMID:25184662
- NUP153 (nucleoporin 153): TAS PMID:25184662
- NUP160 (nucleoporin 160): TAS PMID:25184662
- NUP214 (nucleoporin 214): TAS PMID:25184662
- NUP37 (nucleoporin 37): TAS PMID:25184662
- NUP43 (nucleoporin 43): TAS PMID:25184662
- NUP54 (nucleoporin 54): TAS PMID:25184662
- NUP58 (nucleoporin 58): TAS PMID:25184662
- NUP62 (nucleoporin 62): TAS PMID:25184662
- NUP85 (nucleoporin 85): TAS PMID:25184662
- NUP98 (nucleoporin 98 and 96 precursor): TAS PMID:25184662
- SEC13 (SEC13 homolog, nuclear pore and COPII component): TAS PMID:25184662
- SEH1L (SEH1 like nucleoporin): TAS PMID:25184662

Further genes annotated to more specific terms (23):
ALYREF ANP32A ANP32B DDX19B DDX39B EIF4E ELAVL1 GLE1 LRPPRC NXF1 NXF3 NXT1 RAN RANBP1 RANBP2 RANGAP1 SARNP THOC1 THOC2 THOC5 THOC6 THOC7 XPO1

Pathway: mRNA nuclear export pathway
The pathway thereby processed, mature mRNA is exported to the cytoplasm. Two distinct export pathways are mediated by specific transport receptors. The NXF1-NXT1 heterodimer exports the bulk of mRNA whereas a subset of mRNA is exported by the CRM1 system.
Identifier: PW:0001587
Parent terms: is a RNA transport pathway
Child terms with annotated genes: NXF1-NXT1 export pathway (13); CRM1 export pathway (12)
